Poxviridae Infections
Homo sapiens, DisGeNET, all sources

UMLS: C0032870
Class: Disease or Syndrome

Score below 0.1, mostly text-mined (10):
CD28 CD40 DUSP1 GZMB HMOX1 IL6 SERPINB9 VEGFA IFITM3 TLR9
